microRNA set: eukaryotic translation initiation factor 2alpha kinase activity (GO:0004694)
Species: Mus musculus
Database: miEAA, GO Annotations indirect mature

microRNAs (11):
- mmu-let-7b-5p
- mmu-miR-3108-5p
- mmu-miR-712-5p
- mmu-miR-455-3p
- mmu-miR-181a-5p
- mmu-miR-1897-3p
- mmu-miR-217-5p
- mmu-miR-205-5p
- mmu-miR-5128
- mmu-miR-34b-5p
- mmu-miR-194-5p
